# U-2 OS

Organism: Homo sapiens
Source: Harmonizome dataset Klijn et al., Nat. Biotechnol., 2015 Cell Line Gene Expression Profiles
Set type: cell line
Association: gene-cell line associations by differential expression of gene across cell lines
Measurement: gene expression by RNA-seq

High expression (773):
NAIF1, HMGXB4, TFIP11, LRRC20, C1QL1, JPH3, INTS15, DHRS2, LCTL, LOC100507460, CHD4, PARD6G, PCLO, USP42, VTI1B, ADNP2, B4GALT2, TYMSOS, SSC4D, LOC100127974, ZNF404, SNAPC1, NUDT1, NIN, ZNF853,
PALS1, TTC28-AS1, TYMS, LINC03124, RPL13AP20, CCNF, BOK, ZNF283, RASGRF1, PITPNB, RNF216P1, JPH4, GAS2L1, DNAJB5, NF2, RNF216, SRRD, POLR1E, BAIAP2-DT, SAP130, PCNX1, CSRNP1, NCOR2, SNX8, AURKC,
CEP76, SAC3D1, C8orf82, SEPT5-GP1BB, MEIS3, TXNRD2, TNNT1, PPM1D, MAD1L1, GP6, KLHL25, KLHDC8B, MN1, PRR11, MTFP1, NDC80, GAS6-AS1, LOC654342, LOC100506235, SCARA3, BRAT1, TEAD4, TK1, TTYH3, SCARF2,
ENOSF1, EXTL3, EIF3B, ADGRB2, NRXN2, CHLSN, SEPTIN5, GTSE1, SLC8A2, AGO2, PTPRN, ASPHD2, SIN3A, MAPK1IP1L, OSBPL10, LOC100129361, GSTZ1, SOX12, MRM2, CCDC102A, H1-0, FOXJ2, NCAPH, MFAP2, BMS1,
TEX261, PPP2R5E, LRRC14, LRR1, KCNH3, FAM171A1, FOXK1, DCP1B, H2AX, CENPO, ARHGEF40, LRRC24, TAF6, CFAP58, BIRC5, ADSL, RNF111, HSF1, KIF23, CCDC62, RTN4RL2, EXO5, EIF2S1, APOBEC3B, DCLRE1B,
CREBBP, SLC29A4, FSCN1, PLCE1, C1QTNF12, CDH4, MED6, EID2, WTIP, CEP192, MGAT5B, DCTN6, FDXR, PLEKHG3, C1QL4, YBX3, CDKN3, RTCB, CLU, GAREM2, MIS18A, TNRC6B, FBXO24, ACHE, MTHFD1,
RASA4B, SCAF1, TCP11L1, SEMA6B, PODNL1, KCTD17, SPC25, RBM14, TNNC1, PSMG2, CNN1, FOXD2-AS1, FNTB, FOXM1, TPST2, CCT8, DGCR6L, PUF60, KREMEN2, NLGN2, MED13, TTYH1, TTC3P1, LOC100289097, LEPROTL1,
TLNRD1, POMGNT2, HR, CENPA, WIPI2, AP2A1, NCAPD2, MAFK, RECQL4, HAPLN3, DLGAP5, H1-10, SUV39H1, POLD1, TUBB6, INTS1, TBX10, CHURC1-FNTB, MYBL2, SPECC1L, NFATC1, HEATR6, MIF-AS1, MIF, H1-2,
UBTF, FEN1, ZC3H3, TNRC18, PRH1-PRR4, ERF, RASA4, KLHL29, RHNO1, OLFM2, CADM4, MMP19, CMSS1, LTBP4, PCNX4, DAGLB, CCNE1, ARMH4, CHST12, S1PR5, GFER, METTL17, MIR4737, RAB34, NTAQ1,
HCFC1R1, PBK, FOXO6, MIR762, HSPB1, PDLIM2, LRRC49, H2BC11, ZW10, KCNN1, ARVCF, LINC00963, ELFN2, SNHG19, KRT80, EEF1D, SYT2, UFD1, MPP2, FLNC, GPR162, FGD5, RBFOX3, FBXL18, CLPTM1L,
ARPIN, SLAIN2, SMYD5, RHOBTB1, ESCO2, ZNF45, ZDHHC8, C22orf46P, SERTAD1, FAM161B, SYNPO, ERBIN, LTBP2, TNS1, SAMD1, USP32, PIGW, BCL7C, DNAJC9, GDPD5, AQP1, KIF2C, PIANP, CDC20, MT1E,
SHANK3, LRRC23, NRBP1, YTHDF1, GNA12, LRP6, SLX4, SYNGR3, MZT2B, LOC646999, FBXL14, PALLD, PRIM2, FOXD2, CDC45, LOC100507424, CDH24, MICALL1, ELK1, TRAF7, ARRDC1-AS1, H2AC6, JMJD1C-AS1, APOBEC3A, ZNF674-AS1,
SCRIB, ZNF410, ACOT2, CRKL, HYAL2, LOC390937, CHRM4, TIAM2, MIR658, MUC12, H2BC12, PTPN21, ZNF609, PCLAF, TUBD1, FOXRED2, CORIN, CLIP3, OAZ2, DCAF5, GPR156, LMNB1, LGALS1, CRYBB2P1, USP5,
PSMC3, FANCG, GPC1, NCF2, DCHS1, TENT5B, LOXL4, RASGRP4, MPST, CACNA1G, H2AZ1, YLPM1, PPP1R13L, CENPM, GLI1, KIF7, LRWD1, INKA2, HPS4, AEN, LBH, TRIM6, CABP7, LASP1, MCRIP1,
BRIP1, RTN4R, CATSPER1, UBE2S, ELMO2, CMTM3, DCTN1, CHCHD5, MSH6, AEBP1, COG1, SMG8, BICRA, GXYLT2, DNM1, DNAJB2, SAMD4A, SLC66A2, CHST3, RIMKLB, SPRED3, FGF11, POLR2D, TGM1, MOSPD3,
AIMP2, VCF1, MRPL40, USP46, MEX3D, RIOX1, CAVIN1, GNL1, ZSCAN31, KCTD2, ERC1, ID1, MRTFA, CASKIN1, ANXA2, USF3, MIMS1, IMPDH2, BOP1, SCAP, PCBP4, ENTPD4, CBX7, LINC00667, LOC100506136,
KRT10, TLN2, YBX3P1, KCNC4, SAV1, ZWILCH, PPM1J, GPHN, SLC17A7, KATNAL1, C3orf18, TMEM39B, SLC30A1, BAX, C8orf58, SIX4, COL1A1, NTN1, PXMP2, HNRNPH3, OGFOD3, TIPE1, INTS9, CHD5, AGRN,
SMPD4, MXRA8, RASL10B, NCAPH2, SNORD104, UNC119, SLC30A3, FAM220A, CREB5, GTF2A2, LRFN1, KPNA2, SPTB, PLCD1, AAAS, TRAIP, ZFP41, LLGL1, MIR1915HG, SEH1L, DHRS11, PGAM1, GPR137C, LACTB, PLXNB2,
NFYC, MAF1, LOC100506922, PDK2, POMT2, ARG2, SRRM3, TONSL, APPBP2, HSPA12B, AMMECR1L, MZT2A, EXOSC6, LIG1, NT5DC2, THOC5, KMT2E-AS1, FHL3, CCNB2, CCNB1, NEURL1B, YES1, NPR2, TRPM2, CCN2,
PARD3, CBX1, SARAF, SETMAR, SERTAD2, CTXN1, TFE3, TSSK2, EXOC5, RARA, MLH1, TUBGCP3, TADA3, CLEC16A, ERH, ANKRD54, KIFC1, PCOLCE-AS1, ZBED4, SBF1, MIR4749, HTR7P1, FAM171A2, JDP2, NAB2,
PTCHD3P1, NAALAD2, MYLK2, CDC42EP4, FES, NR1D2, MEX3B, MCM10, VOPP1, DLG5-AS1, TICRR, CCNJL, RHOBTB3, GFUS, MRC2, EFNA2, EEF1A2, RPLP0P2, AMIGO3, INPP5J, KIF17, ASXL1, ERCC6L2, AGO3, PHLDB2,
PCOLCE, GCGR, SAMD14, MSANTD3, UTP3, ACTN1, KCTD11, COQ6, SOCS1, RING1, CIB2, PDZD4, GNAI3, MAD2L2, GPR62, KIF18B, CIC, CTDP1, TRIM37, RRM2, ATXN7L3, PLOD1, NYNRIN, RYR1, ARHGDIA,
PLCB2, RAD51C, TBC1D1, AGBL5, METRNL, SGPL1, NUAK1, PTMS, CYTOR, FAAP20, CYTH3, GPN1, NDST1, APBB1, GSTM4, MLF2, PSMC5, DACT3, KIAA0930, DAGLA, MBOAT7, GSPT2, ZWINT, CSPG5, KCNN4,
LOC730098, C19orf12, ZDHHC4, RANBP1, RHBDL3, LARP6, MAP1S, MAPK8IP1, DBN1, CARHSP1, DDX20, PHACTR4, LOC145783, GDF11, RAB11B, AOX1, H1-10-AS1, ZFYVE26, CDK14, TMEM177, CAMK2N2, TUBB4B, PRIM1, SIPA1, TGFB1,
DYNLL2, GSDMD, MAP1A, SNPH, NXPH4, LOC100287837, LRP5L, UQCR10, ZNRF2P1, CDCA2, HHAT, PRKCH, BCAM, ABHD14B, PTENP1, PDE2A, ZBTB5, ALKBH4, AJUBA, POLR2J, FKBP3, HMBOX1, PURB, CMTM1, HOXC6,
MCM5, EIF3L, CLTCL1, TIGAR, BMS1P20, KCTD14, CASKIN2, SELENOW, CACNA1I, LYSMD4, PALM, PRR19, GUCD1, MAPK8, PRRT3, GJC2, LOC100128130, CABIN1, PLAUR, SUGCT, CALM3, CANT1, RRAS, CBX6, LIMS2,
AFG2A, EIF2B2, ZNF219, H2AC20, LRP1, LOC646719, MEPCE, LOC100505564, COL16A1, HDAC7, MMP24, PNMA1, LINC00662, PSRC1, LRRC42, LPIN2, NYAP1, FAAHP1, ADGRA2, TSPAN17, RLF, PLEC, CRELD2, RNMT, SMARCB1,
RBM15, CHMP6, MTHFD1L, POP4, GRK3, CENPS, SF3B4, SLC12A5, FBXO10, CCDC85C, NECTIN2, POLR3H, MAGED1, H2BC4, VGF, H2AC12, KIAA1671, GRIP2, TAB1, TIMP1, PDXP, APBB2, CCNA2, BEND7, ZFP69B,
WDR54, TYW2, RPA3, GPAT2, MAPK7, IER5, JADE1, PTCH1, POLDIP3, PPP1R9B, XPC, NOD1, PRR5, FOXN3, MICAL2, PRCP, KIRREL3, EP400, ST3GAL2, GALNS, H3C2, MSI1, LFNG, LINC01140, TRRAP,
SYNJ2BP-COX16, SH3BP5, DDIAS, RSPO1, NOXO1, RALBP1, ENO1, COL4A2, ELP3, PPM1A, CA11, ZNF284, MTNAP1, TRIM5, SDF2L1, EFEMP2, P4HA2, AMPD2, RBM10, TUBB, DHX40, AMIGO1, SPINDOC, PHETA2, ETNK2,
SNRPD3, CBX2, PSD, COMMD5, MAP3K20, SPAG5, GLIPR2, CENPS-CORT, GINS4, LOC100507346, TRIM35, RAB15, PRX, GPRASP2, MCM7, CYB5R3, RPS19BP1, RUSC2, WDR6, ECD, SNTA1, VANGL2, EXT1

Low expression (803):
MIR1279, LARP4B, TTC13, ZC3H6, SNORD59A, ZNF398, PAXIP1, LOC100506551, TOM1L1, TARBP1, FBXW4, SUPT3H, UCHL5, FASTK, BRWD1, HSPA4L, MFSD8, IDI2, ATP13A1, HDAC4, PI4K2B, VMAC, PAXIP1-AS2, MKNK1-AS1, AGPAT3,
SNORD19, ACTR3B, MKNK1, EIF1AX, BCR, LOC93622, MIR564, SLC23A1, GLRX2, IGIP, LENG9, ZNF212, CUL1, TTC19, RNF32, AFG1L, ZNF431, LOC286437, THOC2, ASCC2, UBXN4, ZNF75D, HLCS, GPR160, HMGN1,
BSCL2, LOC100507564, SNORA75, RBM26-AS1, SLC33A1, SETD4, MYL5, DYRK1A, GTPBP4, N4BP2L1, WDR37, ZNF282, KLHDC10, ABCB8, SNORD51, TRMT44, ICAM5, ZNF862, FBXL5, POC1B, CDC73, MARCKS, LRRC8D, EEF1AKMT1, LRRC56,
NOM1, ZNF425, LINC00663, LOC100506302, CCNL1, ATP6V1G1, MIR671, SPATA32, CHMP2A, CHPF2, GPALPP1, POLR1HASP, VPS29, RLIG1, DYNC2I1, IRAK4, CCT6A3P, FAM89A, PIGP, ZNF783, PDE6D, DOP1A, ACTR6, MXD1, MIRLET7D,
SDCCAG8, FBXL4, LOC100133091, ZNF746, UBE3C, PITRM1-AS1, POMT1, CP, ATG4A, EIPR1, ATP6V0A1, PDCD10, HPS3, MORC3, GPHRA, AKAP19, PIM2, NDUFA5, ZNF786, KRR1, GMIP, ZNF839, CHCHD10, ARL1, TMEM175,
GFM1, RNF32-DT, DNAJC18, KRCC1, PSMG1, PAK2, RPS6KL1, NUB1, IFI35, RIOK3, MTDH, NLRC3, TM2D1, LLGL2, ATP6V0A2, PITRM1, DDX59, ZNF562, MGC27345, EDEM3, YIPF2, SNORA72, ZFYVE28, SKAP2, TMEM106A,
TENT2, CHCHD3, SEC62, FBXW8, CFAP126, FP6628, CAB39, FAM184B, DICER1-AS1, ECHDC2, HSBP1L1, RAD23A, TYW5, NMRAL1, XIAP, ARV1, ARPC3, HOMEZ, IDI1, EIF2S3, ACTR3C, PSMD6-AS2, LOC100506458, POU5F1, LRIF1,
TBCA, CDK5, ABCA11P, NKAP, TUBA8, LSMEM1, CPT1A, PCMTD2, RBM33, GET1, SH3BGR, MKRN1, MT-TR, UQCC6, ZNF777, RHEB, THAP2, RBM41, LOC100506730, NFE2L3, RMC1, MIR637, AMMECR1, UBE3B, ATG2B,
FBXO43, DHRSX, PIGA, ABCC10, RIDA, NOMO1, H2AC17, CCT6B, RO60, METTL2B, CD302, ATP6V1F, ZDHHC9, CABLES1, NCK1, BIVM-ERCC5, CCDC92, RAC3, WDR83OS, GTF2IRD1P1, ANKZF1, KMT2C, CRIPAK, EVA1B, HIC1,
DKFZP586I1420, ZNF721, VPS11, BCL2L15, CORO6, MTMR7, ADAM1A, WDR83, RUFY1, LCA5L, ALG13, UFL1, PGLS, SLC35B3, BCKDHB, NETO2, SIRT5, CDCP2, CDH26, XXYLT1, SCP2, KCNE2, CDHR2, RAB28, PHC3,
ATP1B3, IDI2-AS1, MIR186, POT1, SNORD94, SRPRB, RPGRIP1, SEC23B, CARF, SELENOT, PROZ, CCT6A2P, CAPZA2, BTBD6, POMZP3, MKLN1, EOLA1, ESYT2, ZNF767P, ZNF714, SERPINE3, ZNF101, ABCF2, CCDC88C, TMEM116,
ZUP1, IL12RB2, TMEM42, KCNJ13, SMC1B, MIA3, CLBA1, ERCC5, LY75-CD302, NRARP, KCTD18, LSM8, TMEM216, INTS3, ATR, YEATS4, COG2, INE2, TIRAP, BCLAF3, FBXW2, PSMD10, TMEM161B, SAT1, COMMD2,
CBR4, MLYCD, LOC100287896, VPS26C, LOC100132731, TMEM161A, PEX7, WDR20, TTLL11, NFYB, MARK3, RAB9A, SETDB2, U2SURP, MTM1, OSR2, MRS2, LOC100130428, ZRSR2, RIPK4, GGACT, DCAF8, SAXO6, CARS2, ABCB6,
RPS7, GK5, AIFM1, AHCYL2, WWC3, INSIG1, ERICH1, TNFRSF11A, ZNF800, CSAD, PHF20, MIR3916, LOC440434, CDKL3, MOSPD2, S100A1, MYNN, RNF170, DNAH7, TRPM7, MIR106B, PLD6, REEP5, PAPOLA, ANKHD1-EIF4EBP3,
LRRC61, EPM2A, XRN1, TDG, SREK1IP1, EML5, MAU2, INTU, SH3YL1, RAD50, CCDC61, ANKHD1, WASHC4, KLF4, NUS1, TBC1D15, IRF7, TNFRSF10A-DT, LOC732360, ZBTB33, UCKL1, AVIL, MAP3K15, MMP11, ABHD18,
LMBR1, TIPARP, UBE2H, LOC100288069, AFG3L1P, ANKRA2, UBE2B, MTIF3, RAB7A, ECT2L, SDHAF4, CHN2, TOMM20, RNF146, FMNL2, HERC5, TNFRSF10A, ZNF681, NDUFAF6, ZNF692, NUP50-DT, AHR, HINFP, FAM199X, FAM8A1,
TSEN2, LMLN, NAAA, VMO1, CAPS, GAK, C4orf33, MIR4469, SCYL2, IDNK, MOB4, MRPL42, CEP104, SPTSSA, TMEM192, TECPR2, TYSND1, LOC100505870, PAX6, NIBAN1, SCYL3, SNORA31, ZNF596, EAPP, FBXO38,
SUCLA2, ARRDC3-AS1, PHOSPHO2, NMD3, TRIM52, RWDD4, ENOX2, WDR44, FAM53A, MIR1291, PMS2P2, BEST1, UCKL1-AS1, OFD1, ODR4, TSPAN15, HSD17B12, MYLK4, ZBTB48, MPHOSPH8, PRDM15, CYP3A7, PHF6, IFT172, SNORA2C,
CYP27A1, CRYGS, SNORD20, ANKRD46, MNMIP1, HGSNAT, DHTKD1, TMBIM4, TEC, BPGM, LRRC37A3, CIMAP1B, KRABD5, ANKRD13A, TTN-AS1, SNORD1A, IZUMO4, CD47, TRMT11, IQCH, TMEM67, C5, TAOK3, TCF7, RAP1B,
SLC17A5, TCEAL1, ADSS2, ABRACL, LINC01000, BPNT1, ATOSA, DFFB, PDE4D, PNISR, SLC31A1, STEEP1, UQCR11, ICAM3, UBE2N, RAB21, AGO4, GEMIN8, SLC30A6, GARIN1A, TTC3, SNORA71B, AGMAT, SIL1, EZH2,
CIRBP-AS1, NDFIP1, PCMTD1, PAXIP1-DT, HGD, GOLGA5, SIPA1L2, LOC441124, CINP, ANAPC5, TRAPPC2, COX18, USP20, IFT80, DCTN5, ST7-AS2, CNOT2, PSKH1, GCNT7, CCDC59, CPSF2, DYNLT2B, PPP1R3D, ACOT13, ELMOD2,
ZMYND11, E2F5, PLAAT3, APOO, UQCRBP1, ARHGAP39, ULBP1, UBR2, LOC100505951, VEZT, THAP1, EEF2K, RRN3, C1QL3, TES, DDX41, TMEM140, SHBG, RAB6A, N4BP2L2-IT2, PRELID3B, RABL3, NIT2, UBE2A, RAB3GAP2,
PPTC7, FYRD1, ZNF277, PIGX, VAMP4, FCSK, PTPN9, GJD3, TTC41P, LRTM3, ARTN, USP30, RPRD1A, MEST, SH2D4A, RNF14, CTPS2, TMEM102, ZNF837, TMEM80, LINC01003, BPHL, XKR8, FAM216A, TMEM128,
GSKIP, FABP6, PLIN5, CDIPT, TSG101, DUSP4, LOC692247, SNORD63, ACAD11, ALG5, TMEM62, REPIN1, CHRNE, USP45, ARPP19, TBC1D3, TTC17, URGCP, GCC1, SNORD15A, CCDC159, MCTS1, HNRNPUL2-BSCL2, AP3D1, LOC286190,
MIR590, ZIC2, LINC-PINT, ANAPC4, MIR616, UVSSA, TMEM209, COX11, HSP90AA4P, ELL3, SPG11, SNX14, ADAT2, ZNF675, SUMF1, CCDC191, RAD9B, SLC49A3, GNRH2, ETF1, DNAJC3, HEXB, EML2, C2CD2L, C22orf15,
TALDO1, SIRT2, NOP14-AS1, PRXL2A, PPIP5K2, TBL1XR1, MORF4L2, CA5B, ZNF770, CAMLG, DNAI4, CIDEB, SNORD10, S100A14, SERP1, AGAP3, HARS2, MRPL34, ZNF763, PPA2, ATP2C1, SMG1P7, NOP14, GCHFR, YJU2B,
SNORA66, LOC653712, GYG1, LINC00641, MTA1, EZH1, CPNE7, FIG4, TRUB1, GANC, LINC00467, MTERF2, NBR2, ATP6V1A, TMEM59, EFCAB7, MIR600HG, EFNB2, TXNRD3, ACAP2, TXN, NSUN5P2, DUSP6, TMF1, SNORA5B,
TMED2, TXLNG, IDH3G, NIPAL2, SPOUT1, NPIPB11, BTG1, LMBRD2, IFRD1, CCDC146, C9orf43, UBE2D2, SNORA48, SNORD56, COG3, ARIH1, RNF13, LOC728743, COCH, EID3, METTL23, ING3, ERMARD, AS3MT, LOC100506486,
MASP2, ZNF117, ZFC3H1, TCTN1, RGL3, PACS2, IFT70B, ARCN1, ZNF254, ANKMY1, ABTB2, TMEM87B, ACBD3, CEP19, DPY19L4, LOC100506071, DENND6A, MIR600, ZC3HAV1, FLJ21408, METTL8, CAMKK2, RGS11, CAGE1, SLU7,
TMEM68, PLEKHF2, TMCO6, LACTB2, DENND2D, SLC25A14, LOC653739, MREG, BKGD, MICU2, CHKB, LIPA, STAG3L3, SEPTIN2, APOBEC2, TRMT13, TLE4, MTRF1, DOP1B, TRAPPC6B, NR2C1, TTN, GLUL, GNAQ, GIN1,
BCL2L13, ADCK2, KYAT3, GSTK1, ZNF18, LYPLAL1, VMA21, COPB2, TMOD4, FBXO27, CFAP119, RTCA, ZNF324, SNORA50A, TCEANC2, GCSHP3, HPRT1, FKTN, MUC6, LYRM7, GK, BAG5, KDM4C, ST7-OT4, DHX58,
AKT1, SNRNP48, SNORD58A, KATNBL1, LMNTD2, KIAA0825, MT-TS1, SNORA9, RNF113A, MIR1254-1, MACIR, TMEM150C, ZFX, SMC6, LOC100129033, IMPACT, DNAJC9-AS1, KICS2, ACTRT3, FAM86B3P, MIR3620, SEC24A, TDP2, CAND1, INE1,
OCLM, LYL1, ST7-AS1
